Signature: Breast_Itoh05_98genes
Species: Homo sapiens
Database: GeneSigDB
Description: Table 1. The Functional Grouping of Hormone Up-Regulated and Inhibitor(s) Down-Regulated Genes NOTE: Values are fold change relative to vehicle (And and Est) or to androgen (Let  Ana  and Tam). Abbreviations: And  androgen; Est  estrogen; Let  androgen + letrozole; Ana  androgen + anastrozole; Tam  androgen + tamoxifen.
Tissue: Breast
Study organism: Human
Platform: affy_U133A
Source paper: PMID 15831674, Table11

Genes (65):
ALDOC, AMFR, ARMCX1, ASS1, CAP2, CAPN2, CAV1, CDV3, CELSR2, CLSTN2, CRABP1, CTSD, CXCL12, DEPTOR, DSCAM, DST, EGR3, ELOVL2, ELOVL5, EMP3, FDFT1, FHL1, GLA, GREB1, HMMR,
IGSF1, INSIG1, KLK11, LGALS1, LPIN1, MAOA, MET, MGP, MT2A, MYBL1, NAB2, NPY1R, NRIP1, NT5C2, OLFM1, PCP4, PDZK1, PPM1E, PRRX1, PRSS23, RAB31, RAP1A, RAPGEFL1, RHOBTB3, SCD,
SERPINA3, SFXN3, SIAH2, SLC22A5, SLC39A8, SLC7A5, SOX3, ST7, SULF1, TFAP2C, TFF1, TIAM1, TPD52L1, TST, YBX2
